Organism: Danio rerio
Source: Gene Ontology annotations
Aspect: molecular function
Evidence codes: IBA biological aspect of ancestor; IEA electronic annotation

Genes annotated directly (2):
- tars2 (threonyl-tRNA synthetase 2, mitochondrial): enables, IEA; IBA
- tars3 (threonyl-tRNA synthetase 3): enables, IEA

GO term: threonine-tRNA ligase activity
Catalysis of the reaction: ATP + L-threonine + tRNA(Thr) = AMP + diphosphate + L-threonyl-tRNA(Thr).
Identifier: GO:0004829
Synonyms: threonyl-tRNA synthetase activity
Parent terms: is a aminoacyl-tRNA ligase activity
